regulation of SNARE complex assembly
Canis lupus familiaris, Gene Ontology annotations

Any process that modulates the frequency, rate or extent of assembly of the SNARE complex. The SNARE complex is a protein complex involved in membrane fusion; a stable ternary complex consisting of a four-helix bundle, usually formed from one R-SNARE and three Q-SNAREs with an ionic layer sandwiched between hydrophobic layers.

Identifier: GO:0035542
Parent terms: is a regulation of protein-containing complex assembly
Regulates: regulates SNARE complex assembly
Child terms with annotated genes: positive regulation of SNARE complex assembly (1); negative regulation of SNARE complex assembly (1)
Aspect: biological process
Evidence codes: IEA electronic annotation

Genes annotated directly (2):
- STXBP6 (syntaxin binding protein 6): involved in, IEA
- LRRK2 (leucine rich repeat kinase 2): involved in, IEA

Further genes annotated to more specific terms (2):
- ANKRD27 (ankyrin repeat domain 27)
- SNCA (synuclein alpha)
